Organism: Homo sapiens
Source: ChEA3 tissue library, heart
Content: genes co-expressed with the factor in samples of this tissue

Co-expressed genes (300):
LRRN1, TOX3, WFDC2, FZD5, ZNF93, CGN, UGT3A1, PROM1, ITLN2, RAD51AP1, ESRP1, SKA1, ZNF695, HELLS, ISL1, HNF1B, CAPN13, OTX1, DGKK, FLRT3, PRDM1, CSNK2A2, TRIM71, RAB25, FIRRM,
TET3, PRIM1, FOLR1, OVOL2, CHEK1, CDC6, SINHCAF, DEPDC1B, VIL1, H2AZ1, ST8SIA3, ENO1P2, RFWD3, FGD6, STOX1, ZBTB39, MCM10, MREG, RRM2, AUNIP, WWC1, ZNF571, NUP50, TAC3, NPM1P43,
DTL, TPM3P9, KCNK10, SGPL1, RP11-129B9.1, CPAP, PSPC1, MYO5B, NCAPH, NPM1, CBX5, RBM47, CIT, TCF7L2, FANCD2, SMARCC1, NPAS4, FAM89A, STRBP, GINS1, UGT3A2, SEPTIN3, BTF3L4, ESRP2, RSL24D1P8,
EDARADD, TXNP5, RPS3AP34, NEMP1, ZNF85, ZNF280B, SLC16A9, EXO1, POLD3, PRSS1, LYPD6, SLC2A3, INSM1, KIF4A, RFC3, MASTL, EMC3-AS1, RUBCNL, CYB5R2, SPTSSB, SKA3, SRSF3, EZH2, KIF24, HJURP,
RIMS2, ACVR2B, GINS2, HACD3, RPL6, ZNF134, CSE1L, STIL, ZNF195, BACH2, WDHD1, CCKBR, EPCAM, PAICS, SYT10, AACSP1, ZNF608, NOL4, SLC10A4, PSTPIP2, CTC-359D24.3, SRSF7, NR6A1, KIF5C, HIC2,
CEP72, FOXA1, CDC25A, B3GALT5, ZNF43, ACRV1, SERINC5, TIMELESS, NRP2, SALL1, SENP1, LRIG3, CCDC77, SFPQ, OCLN, HMGA2, TIAM1, NEO1, UMPS, KSR2, FAT3, SPRING1, NUCLEOLIN, POLE, NLGN4X,
CLCN5, CCDC34, MCM6, ESPL1, BEND3, XKR5, RP11-167N24.3, HASPIN, HUNK, RAD54L2, ATP6V0A2, AP000563.2, ZFHX2, RAN, SHANK2, RP11-551G24.2, ZNF649, HNF4A, MCM8, ZNF714, KIF15, SET, RSL24D1P3, SLC39A2, KDM2B,
RP5-862P8.2, SPDL1, ZSWIM6, BRIP1, CACNG4, UNC5D, AUTS2, CTCF, PNN, ZKSCAN2, MARVELD2, APELA, PLPPR5, GPR19, MOB3B, TTLL4, ZIK1, AFF2, KNOP1, HMGXB4, SKP2, SNX5, ORC1, ZNF92, RMI2,
GLYATL1, MINAR1, AMOT, ADAMTS18, SRSF12, RP11-627K11.3, DDX18, MIS18A, CDC25C, TBL1Y, FARP1, MND1, ENPP7P8, NUP155, ZNF334, LYPD6B, NCAPD2P1, KIF23, NKAIN1, MYCL, TIAM2, SMC3, TMEM97, BNIP3P17, SPIN4,
PHGDH, SLCO4C1, SLC4A8, KRT18, SEMA6A, NASP, JADE3, LOC102724560, USP51, CCNB2, REST, E2F5, ZNF730, NCAPG, RFC5, MTF2, TLK2, KIAA1958, DDIAS, ZNF124, MAP3K9, BICD1, XRCC5, CDCA7, AADAT,
SALL4, MSH6, IPO5P1, NUCLEOLINP1, CASP2, CSPP1, BPIFA1, SLC17A8, FLVCR1, BAZ1B, BNIP3P27, PABPC1, TDP1, PRSS3P2, INAVA, SIN3A, ZMYND8, AGKP1, SGO1, BUB1B, FBXO5, PROKR1, HNRNPD, MED28, ZC4H2,
DCLRE1B, AGO1, ZNF625, LEF1, SLC35B4, NKX3-1, RAB17, CHRNB4, SP1, RP11-501C14.7, CECR2, FANCI, PGLYRP4, AJUBA, NSUN7, CD24, MIS12, BRAP, ALG8, GPR50, ALDH7A1, CDK4, PPM1H, SCAF4, CNOT1

Transcription factor: GRHL2 (grainyhead like transcription factor 2)
